Blindness, Legal
Homo sapiens, DisGeNET, all sources

UMLS: C0271215
Class: Disease or Syndrome

Score 0.3 or more (3):
ATIC, RPE65, LCA5

Score below 0.1, mostly text-mined (7):
OPA1 ABCA4 AMD1 AMD1P2 MYO7A USH2A VEGFA
